Organism: Caenorhabditis elegans
Source: Gene Ontology annotations
Aspect: molecular function
Evidence codes: IBA biological aspect of ancestor

Genes annotated directly (1):
- mcm-6 (DNA replication licensing factor mcm-6): contributes to, IBA

GO term: single-stranded 3'-5' DNA helicase activity
Catalysis of the reaction: ATP + H2O = ADP + phosphate, in the presence of single-stranded DNA; drives the unwinding of the DNA helix in the direction 3' to 5'.
Identifier: GO:1990518
Parent terms: is a single-stranded DNA helicase activity; is a 3'-5' DNA helicase activity
